transforming growth factor beta1 production
Canis lupus familiaris, Gene Ontology annotations

The appearance of transforming growth factor-beta1 due to biosynthesis or secretion following a cellular stimulus, resulting in an increase in its intracellular or extracellular levels.

Identifier: GO:0032905
Synonyms: TGF-B1 production; TGFB1 production; transforming growth factor-beta1 production
Parent terms: is a transforming growth factor beta production
Aspect: biological process
Evidence codes: IEA electronic annotation

Genes annotated directly (1):
- JUN (Jun proto-oncogene, AP-1 transcription factor subunit): involved in, IEA
